Organism: Homo sapiens
Source: Enrichr library GWAS Catalog 2025
Set type: genes mapped to variants associated with a trait
Resource: https://www.ebi.ac.uk/gwas

Genes (165):
OAS3, LEP, WDR11, DGKQ, MYL2, TBL2, ZGPAT, ZNF536, SPMIP7, SEMA3C, MOSPD2, CEP55, LINGO2, GPAM, CSF1, DPY19L2, JHY, CD163, ZC3H12C, MAF, TRIO, PPARG, LCAT, HNF4A, DR1,
CD36, RAB5B, CCDC149, LIPC, MICA, TMED5, ARHGEF38, FNBP1L, UBE2L3, ALMS1, DUSP3, CUX2, RLF, HAS2, HECTD4, KMT5A, MIDEAS, TAOK2, WNT6, CNTN4, RSPO3, APOA5, PGS1, CMIP, DAGLB,
UBE3B, HLA-DQA1, LPL, TRPS1, PDE3B, APOC1, KCNT2, GRB14, SLC9A5, ZNF521, HLA-B, RREB1, HLA-DRB5, ANGPTL4, PLEKHA2, CNTN6, PPM1H, CUBN, GREB1, SLC39A8, HERPUD1, CD200R1L, RILPL2, PACSIN1, CDH8,
LIPG, FUT8, RORA, CYP2B6, CETP, NT5DC1, KRT72, GNG2, MVK, LPA, PPP2R3A, HSPA4, OVOL1, VAC14, WFS1, LTK, MTARC1, MACROD1, WSCD1, TRIB1, SLC13A1, CABLES1, LDAH, CDH11, ZNF608,
TTC39B, ETV5, STK10, LINGO1, INTS9, LILRA5, APOE, ABCA8, FRK, TOM1, GOT2, KDF1, RIMS2, DOCK6, PHF19, ZNF648, DDB2, RFT1, SNTB1, DPEP2, CYCS, ZMIZ1, UBASH3B, SOST, PDE10A,
KIT, ZPR1, UBC, DNM3, PTTG1IP, CNTNAP4, APOC3, PCIF1, VEGFA, FAM222A, ADRB1, SCARB1, PLTP, PABPC4, PRKAG3, KLF14, IKZF1, RGS17, CDC73, JMJD1C, ABCA1, GALNT2, HLA-DRB1, HLA-DRA, PDGFC,
FADS2, FGFR2, COBLL1, NEU2, EPB41L4B, EXOC6, APOB, MMAB, MOGAT2, TECTB, FADS1, LARGE1, PLEKHG4, ZC3H4, INTS10

Gene set: HIGH DENSITY LIPOPROTEIN CHOLESTEROL LEVELS
